NatA complex
Arabidopsis thaliana, Gene Ontology annotations

A conserved complex that catalyzes the transfer of an acetyl group to an N-terminal Ser, Ala, Gly, or Thr residue of a protein acceptor molecule. In Saccharomyces the complex includes Nat1p and Ard1p, and may contain additional proteins.

Identifier: GO:0031415
Synonyms: N-terminal acetyltransferase A complex
Parent terms: is a N-terminal protein acetyltransferase complex
Aspect: cellular component
Evidence codes: IBA biological aspect of ancestor; IEA electronic annotation; IPI physical interaction

Genes annotated directly (4):
- AT5G13780 (Acyl-CoA N-acyltransferases (NAT) superfamily protein): part of, IPI with EMB2753 PMID:26184543; IEA; IBA
- AT3G06610 (DNA-binding enhancer protein-like protein): part of, IPI with EMB2753 PMID:35524486
- EMB2753 (tetratricopeptide repeat (TPR)-containing protein): part of, IPI with AT5G13780 PMID:26184543; IEA
- AT1G72030 (Acyl-CoA N-acyltransferases (NAT) superfamily protein): part of, IBA
